Organism: Candida albicans SC5314
Source: Gene Ontology annotations
Aspect: biological process
Evidence codes: IBA biological aspect of ancestor; IEA electronic annotation

Genes annotated directly (1):
- CAALFM_C102970WA (uncharacterized protein): acts upstream of or within, IEA | involved in, IBA

GO term: selenoneine biosynthetic process
The chemical reactions and pathways resulting in the formation of selenoneine.
Identifier: GO:1903257
Synonyms: selenoneine anabolism; selenoneine biosynthesis; selenoneine formation; selenoneine synthesis
Parent terms: is a amino-acid betaine biosynthetic process; is a modified histidine biosynthetic process
